L-phenylalanine biosynthetic process
Pseudomonas aeruginosa PAO1, Gene Ontology annotations

The chemical reactions and pathways resulting in the formation of L-phenylalanine, the L-enantiomer of 2-amino-3-phenylpropanoic acid, i.e. (2S)-2-amino-3-phenylpropanoic acid.

Identifier: GO:0009094
Synonyms: L-phenylalanine anabolism; L-phenylalanine biosynthesis; L-phenylalanine formation; L-phenylalanine synthesis
Parent terms: is a aromatic amino acid biosynthetic process; is a erythrose 4-phosphate/phosphoenolpyruvate family amino acid biosynthetic process
Aspect: biological process
Evidence codes: IBA biological aspect of ancestor; IDA direct assay; IEA electronic annotation

Genes annotated directly (5):
- pheA (bifunctional chorismate mutase/prephenate dehydratase): involved in, IEA; IBA
- PA5184 (chorismate mutase): involved in, IDA PMID:11532214
- pheC (cyclohexadienyl dehydratase): involved in, IEA
- phhC (aromatic amino acid aminotransferase): involved in, IBA
- PA3139 (aspartate aminotransferase): involved in, IBA
